# FOXQ1 (forkhead box Q1)

Organism: Homo sapiens
Source: ChEA3, GTEx co-expression library
Content: the 300 genes whose expression follows the factor's most closely across GTEx samples

Co-expressed genes (300):
MST1R, LYPD6B, MUC5AC, EPN3, TFF2, TFF1, PIK3C2G, ANXA10, CTSE, B4GALNT3, OVOL2, MUCL3, VWA2, SPTSSB, LAMB3, EPHB3, CAPN8, GKN1, GKN2, CYP2S1, S100P, CLDN18, VSIG1, RAB27B, KLK11,
SOX21, VSIG2, IRF6, CAMSAP3, LIPH, IL17RE, ANKRD22, BAIAP2L1, CXADR, RDH12, DEGS2, RDH13, GRHL2, KDF1, SLC9A4, CA9, RFLNA, SDR42E1, CRB3, FER1L4, EDARADD, ESRP1, SLC9A1, AKR1B10, LINC00365,
CDC42BPG, RASSF10, TUFT1, NHSL3, ZNF57, RNF39, PROM2, TLCD3A, PSAPL1, CBLC, C1orf116, FER1L6, NECTIN4, C3orf52, DNMBP, CASZ1, CHMP4C, PRSS8, IL20RA, GALE, JUP, SULT1C2, TINCR, INAVA, MICALL1,
PSCA, CXCL17, SPINT1, KLF5, ARHGEF5, MUC1, CAPN9, ETV3, ZNF750, PERP, BAIAP2, SDC1, TFAP2A, PPFIBP2, AP1M2, SOSTDC1, RASSF6, CBLIF, KLC3, IRX2, DSP, PGC, TP63, EXPH5, MYCL,
ACVR1B, HS3ST6, GJB3, CTNNBIP1, SACK1G, LIPM, C1orf210, PLA2G4F, ESRP2, KRT80, TRIM29, FOXN1, C6orf132, NIPAL4, IGSF3, GATA3, POU2F3, F2RL1, RAPGEFL1, LAD1, SACK1B, COL17A1, ADGRF4, DSC3, PKP3,
PKP1, EZR, IL20RB, RAB25, SH2D3A, BNIPL, GLOD4, CYSTM1, ATP4A, KLF3, GGT6, SLC26A9, POF1B, WNT7B, LINC01133, PLPP2, SDR9C7, ARHGEF19, GFUS, AGR2, CAPNS2, ARL14, TGM5, SLC39A2, ELMO3,
EFNA3, ADAM28, VANGL2, DMKN, THEM5, CCDC120, SERPINB5, ATP4B, XYLT2, SACK1C, WFDC5, SBSN, C9orf152, KRT10, CDCP1, TFAP2C, KRTDAP, TET3, ACER1, CWH43, CYP4F22, ANKRD35, PARD6G, DEGS1, KLF4,
ADGRF2P, GJB4, SERPINA12, CERS3, CLIC6, ABCA12, IL36R, BPIFC, LINC00511, LY6G6C, KRT1, TMEM254, LGALS7, SOX21-AS1, NKPD1, PPP1R13L, DLX5, LIPF, KCNK7, MUC6, DSG1, EPHX3, STK24, RHBDL2, ERBB3,
C19orf33, PRRG2, TMPRSS13, REEP4, GPR87, RPS6KB2, GJB5, RASSF7, TMEM134, ALOXE3, CLEC2A, TMEM45A, PIM3, ACVR2A, IGSF9, SACK1H, SACK1F, CELSR1, KLK7, ALOX12B, RAB40C, CARD14, ZNF440, WNT4, TNS4,
LINC02247, PGLYRP3, SERPINB7, KRTCAP3, GAN, RNF227, DSC1, SYT8, SPPL3, CLDN1, EFNA4, KCNE2, B3GNT3, NIPAL1, KPNA7, SLC60A1, AADACL2, CDH1, HR, SULT1C5P, GRB7, MAL2, VAV3, KRT23, HIP1R,
CASP14, VAMP8, IFFO2, SPINT1-AS1, TMPRSS7, KLK5, PLEKHN1, IRX3, C2CD4D, LINC00640, ARHGEF35, CA2, RARG, GPRIN2, WNT3, SDCBP2, SGPP2, EVPL, HOPX, PTPRF, LSR, EDDM13, ATP6V1C2, LIPK, GLTP,
UNC93A, VILL, CTNND1, LYPD5, OSBPL2, LINC01805, RAB11A, LARGE2, RHOV, LHFPL7, APH1A, DLX3, CD1A, CLDN23, PGLYRP4, ELOVL1, PTK6, SIK1, LGALSL, TNK1, LYPD3, KRT14, SGPL1, SYTL1, IQANK1
